# PMC6504119-CAM4-8-729-s014.xlsx-Table S7-Table S7 PKD Regualted Phoshoproteins Phosphopeptides And Phosphosites PRKD1

Organism: Homo sapiens
Source: Enrichr library Rummagene kinases
Set type: gene sets mined from supplementary tables of open-access papers
Resource: https://rummagene.com/

Genes (596):
ABCC4, ABCC5, ABCE1, ABCF1, ABI1, ACIN1, ACOX2, ACSL1, ACTB, ACTR5, ADAMTS18, ADAR, ADNP, ADSL, AGAP2, AGFG1, AHCTF1, AHNAK, AHSA1, AIMP1, ALDOA, ALS2, ALYREF, AP3B1, API5,
APLP1, ARAP1, ARFGAP2, ARHGAP12, ARHGAP17, ARHGAP35, ARHGAP45, ARHGEF2, ARHGEF7, ARID1B, ARL2BP, ASCC2, ATE1, ATF7IP, ATG16L2, ATG2B, ATP1A1, ATP2B1, ATP7B, ATR, ATRIP, ATRN, ATXN3, BAG2, BAZ1B,
BCKDHA, BCL11A, BCL7C, BCLAF1, BET1, BET1L, BIN2, BIRC6, BMP2K, BOD1L1, BOP1, BRAF, BRCA1, BUD13, C2CD5, CAAP1, CALM2, CALU, CAMSAP3, CASP8AP2, CAT, CAVIN2, CBL, CBLL1, CBLL2,
CCAR2, CCDC43, CCDC82, CCDC9, CCNK, CCT3, CDC42BPB, CDC42EP1, CDC42EP4, CDC73, CDCA7, CDH2, CDK12, CDK13, CDK17, CDK7, CENPF, CEP170, CEP43, CERT1, CHAF1B, CHAMP1, CHCHD3, CHD4, CHD9,
CHERP, CHTOP, CIRBP, CLASP1, CLIP1, CLSPN, CMTR1, CNOT12, CNOT2, CNOT3, COL15A1, COPA, COPE, COPS3, CORO7, COX4I1, CREB1, CREB3L3, CRTC2, CSNK1D, CSNK1G1, CSRP3, CTDSPL2, CTNND1, CTPS2,
CTTN, CUL1, CUX1, DBNL, DCTN4, DCUN1D5, DDX21, DDX41, DDX5, DENND4A, DENND4C, DEPDC5, DHX16, DIDO1, DKC1, DLG1, DNAJC12, DNMT1, DOCK7, DSN1, DST, EDC3, EDC4, EEF1D, EGLN1,
EI24, EIF1AD, EIF3C, EIF3CL, EIF4B, EIF4ENIF1, EIF4G1, EIF5B, EMD, EML4, ENAH, ENGASE, EPHA2, EPRS1, EPS15, ERBIN, ERCC5, ESYT2, ETF1, EXOSC1, F8, FAF1, FAM169A, FAP, FASN,
FAT4, FGD5, FIP1L1, FKBP14, FKBP15, FLCN, FLNA, FMNL1, FNBP4, FRA10AC1, FXR1, FXR2, G3BP1, GALK2, GATAD2A, GATAD2B, GIGYF2, GIT2, GMIP, GOLGA4, GOLGB1, GPALPP1, GPATCH2, GPS1, GPSM1,
GSPT1, GSTCD, GTF2F1, GTF2I, GTF3C1, H1-3, H1-5, HBS1L, HEATR1, HEATR6, HECW1, HELZ, HIRIP3, HMGB1, HMGCS1, HMGN5, HNRNPA0, HNRNPA1, HNRNPA1L2, HNRNPA1L3, HNRNPA2B1, HNRNPA3, HNRNPC, HNRNPCL1, HNRNPCL2,
HNRNPCL4, HNRNPH1, HNRNPM, HOMER3, HP1BP3, HS3ST2, HSP90AB1, HSP90AB3P, HSPB1, HSPD1, HSPH1, HTATSF1, HUWE1, IPO5, IQCB1, IQGAP3, IRF2BP1, IRF2BP2, IRF2BPL, IRS4, ITPRIPL1, IWS1, KBTBD11, KCNAB1, KCNAB2,
KCNH1, KCNMA1, KDM3B, KDR, KHSRP, KIAA0930, KIDINS220, KIF13B, KIF1B, KIF3C, KIF5B, KMT2A, KMT2C, L3MBTL3, LARP1, LARP7, LAS1L, LBR, LEMD3, LEO1, LIG4, LIN54, LMBRD2, LMNA, LMNB1,
LMNB2, LRRFIP1, LRRFIP2, LRWD1, LUZP1, LYN, MACROH2A1, MAD1L1, MAGED2, MAP1A, MAP1B, MAP3K20, MAP4, MAP7D1, MAP7D3, MAP9, MAPT, MARCKS, MARK3, MATR3, MAVS, MBNL1, MCM2, MCM6, MCM7,
MCMBP, MDC1, MECP2, MED1, MED24, MEF2D, METAP2, MICAL2, MICALL2, MKI67, MOB1A, MORC3, MPHOSPH8, MPP1, MPZL1, MRS2, MSH6, MTA1, MVB12B, MYBBP1A, MYBL2, MYCBP2, MYH10, MYH9, MYO1E,
MYO1F, N4BP1, N4BP3, NAA30, NARF, NASP, NAV1, NCAN, NCBP3, NCOA7, NCOR2, NELFB, NES, NEXN, NIFK, NIPBL, NLRP12, NOL8, NOL9, NOP14, NOP2, NR2C1, NSD2, NSMCE1, NUCKS1,
NUCLEOLIN, NUFIP2, NUMA1, NUMB, NUP188, NUP93, NUP98, OBI1, OGDH, OSBP, OSBPL11, OSBPL9, OTUD4, OTUD5, OXSR1, PABIR2, PARD3, PARD6B, PARP1, PAXBP1, PBDC1, PCNP, PDE3B, PDIA6, PDS5B,
PELI2, PFKFB3, PGAM1, PGAM4, PHC3, PHF6, PHKA1, PIKFYVE, PLCD1, PLEC, PLRG1, PNN, POGZ, PPFIA1, PPHLN1, PPP1R12C, PPP1R7, PPP4R1, PPP4R4, PPP6R1, PRCC, PRDM10, PRDX4, PRKAG2, PRKAR2A,
PRKCB, PRKCE, PRKCSH, PRMT6, PRORP, PRPF38B, PRPSAP2, PRRC2C, PSMB9, PSMD1, PSMD2, PSMD4, PSTPIP1, PTGES3, PTPN12, PTPN7, QSER1, R3HDM1, RAB11FIP2, RAB44, RABEP2, RAD18, RAD21, RAD50, RAF1,
RAI14, RANBP2, RANBP3, RAP1GAP, RASAL3, RAVER1, RB1, RBBP5, RBL1, RBM14, RBM14-RBM4, RBM25, RBMX2, RCSD1, REPS1, RER1, RERE, REST, RIF1, RLBP1, ROS1, RPL24, RPL26, RPL26L1, RPRD2,
RPS7, RREB1, RRM2, RRP12, RSL1D1, RTF1, SACK1B, SAFB2, SAMD10, SAMHD1, SAP30BP, SBNO1, SCAF4, SCAF8, SDAD1, SEC16A, SEC62, SERBP1, SETD2, SF3A1, SF3B1, SF3B2, SFPQ, SGPP1, SGTB,
SH3BP1, SIN3A, SLC16A1, SLC1A3, SLC25A32, SLC38A1, SLK, SMARCA5, SMARCAD1, SMARCE1, SMC3, SMC4, SMCR8, SNN, SNUPN, SNW1, SON, SP3, SPTBN1, SPTBN4, SQSTM1, SRGAP1, SRRM1, SRRM2, SRRT,
SRSF10, SRSF6, SSBP3, ST13, ST13P4, ST13P5, ST6GALNAC3, STAG2, STK10, STK25, STK26, STK4, STMN1, SUN2, SUPT5H, SUV39H1, SUZ12, SYDE1, TAF2, TAF6L, TANC2, TBC1D25, TBCB, TCEA1, TCOF1,
TERF2, TFAP4, THOC2, THRAP3, TJP1, TJP2, TLE3, TMPO, TNIK, TOMM22, TOP2A, TOP2B, TOR1AIP1, TPR, TPX2, TRAPPC12, TRAPPC14, TRAPPC9, TRIM28, TRMT10A, TRRAP, TSSC4, TTN, TUBA1A, TUBB2B,
TUBB4B, U2SURP, UBAP2L, UBR5, UBXN4, UBXN7, UFD1, UHRF1, UIMC1, UNC45A, UNCX, USE1, USO1, USP14, USP15, USP34, USP39, USP47, USP8, VASP, VCPIP1, VDAC1, VGLL4, VIM, VPS13C,
VPS50, WAPL, WBP11, WDHD1, WDR33, WDR44, WDR87, WNK1, WRAP53, XRCC5, YBX1, YTHDF1, ZC3H11A, ZC3H11B, ZC3H13, ZC3H18, ZC3H4, ZEB2, ZNF267, ZNF318, ZNF609

Study: PMC6504119
